GO term: negative regulation of canonical Wnt signaling pathway
Species: Gallus gallus
Database: Gene Ontology annotations
Description: Any process that decreases the rate, frequency, or extent of the Wnt signaling pathway through beta-catenin, the series of molecular signals initiated by binding of a Wnt protein to a frizzled family receptor on the surface of the target cell, followed by propagation of the signal via beta-catenin, and ending with a change in transcription of target genes.
Identifier: GO:0090090
Synonyms: negative regulation of canonical Wnt receptor signaling pathway; negative regulation of canonical Wnt receptor signalling pathway; negative regulation of canonical Wnt-activated signaling pathway; negative regulation of Wnt receptor signaling pathway through beta-catenin
Parent terms: is a negative regulation of Wnt signaling pathway; is a regulation of canonical Wnt signaling pathway
Regulates: negatively regulates canonical Wnt signaling pathway
Aspect: biological process
Evidence codes: IBA biological aspect of ancestor; IEA electronic annotation; IMP mutant phenotype; ISS sequence or structural similarity

Genes annotated directly (9):
- AMER2 (APC membrane recruitment protein 2): involved in, IEA; ISS
- AXIN1 (axin 1): involved in, IEA; IBA
- AXIN2 (axin 2): involved in, IEA; IBA
- NPHP4 (nephrocystin 4): involved in, IEA; IBA
- SMAD6 (SMAD family member 6): involved in, IMP (part of neuron differentiation) PMID:21730158
- SOX9 (SRY-box 9): involved in, ISS
- STK11 (serine/threonine kinase 11): involved in, IEA; ISS PMID:15731909
- UBAC2 (UBA domain containing 2): involved in, IEA; ISS
- WNT11 (Wnt family member 11): involved in, IMP (occurs in maxillary process mesenchyme) PMID:25008326; ISS; IEA

Genes annotated directly: involved in, IEA (44):
- A0A8V0YBI2
- A0A8V0YYM3
- AES (amino-terminal enhancer of split)
- AMER1 (APC membrane recruitment protein 1)
- AMFR (autocrine motility factor receptor)
- BICC1 (BicC family RNA binding protein 1)
- BMP2 (bone morphogenetic protein 2)
- CAV1 (caveolin 1)
- CTNNB1 (catenin beta 1)
- CTNNBIP1 (catenin beta interacting protein 1)
- CYLD (CYLD lysine 63 deubiquitinase)
- DAB2IP (DAB2 interacting protein)
- FERMT1 (fermitin family member 1)
- FRZB (frizzled related protein)
- FZD6 (frizzled class receptor 6)
- GLI1 (GLI family zinc finger 1)
- GLI3 (GLI family zinc finger 3)
- GREM1 (gremlin 1, DAN family BMP antagonist)
- HDAC1 (histone deacetylase 1)
- INVS (inversin)
- JADE1 (jade family PHD finger 1)
- LATS1 (large tumor suppressor kinase 1)
- LATS2 (large tumor suppressor kinase 2)
- LIMD1 (LIM domains containing 1)
- LMBR1L (limb development membrane protein 1 like)
- LRP4 (LDL receptor related protein 4)
- NKD1 (naked cuticle homolog 1)
- NKX2-5 (NK2 homeobox 5)
- NOG (noggin)
- NPHP3 (nephrocystin 3)
- PARK2 (parkin RBR E3 ubiquitin protein ligase)
- PFDN5 (prefoldin subunit 5)
- PPP2CA (protein phosphatase 2 catalytic subunit alpha)
- PRICKLE1 (prickle planar cell polarity protein 1)
- PTPRU (protein tyrosine phosphatase, receptor type U)
- RBMS3 (RNA binding motif single stranded interacting protein 3)
- SFRP1 (secreted frizzled related protein 1)
- SFRP2 (secreted frizzled related protein 2)
- SFRP4 (secreted frizzled related protein 4)
- SFRP5 (secreted frizzled related protein 5)
- SLC9A3R1 (SLC9A3 regulator 1)
- SOST (sclerostin)
- SOX10 (SRY-box 10)
- WWTR1 (WW domain containing transcription regulator 1)

Genes annotated directly: involved in, IBA; IEA (12):
- APC (APC, WNT signaling pathway regulator)
- APC2 (APC2, WNT signaling pathway regulator)
- DAB2 (DAB adaptor protein 2)
- DACT1 (dishevelled binding antagonist of beta catenin 1)
- DKK3 (dickkopf WNT signaling pathway inhibitor 3)
- DRAXIN (dorsal inhibitory axon guidance protein)
- PTPRO (protein tyrosine phosphatase, receptor type O)
- STK4 (serine/threonine kinase 4)
- TCF7L2 (transcription factor 7-like 2 (T-cell specific, HMG-box))
- TLE3 (transducin like enhancer of split 3)
- TMEM131L (transmembrane 131 like)
- ZNRF3 (zinc and ring finger 3)

Genes annotated directly: involved in, IBA (11):
- LOC100857637 (transducin-like enhancer protein 1-like)
- CSNK1A1 (casein kinase 1 alpha 1)
- NOTUM (NOTUM, palmitoleoyl-protein carboxylesterase)
- TPBGL (trophoblast glycoprotein-like)
- DKK2 (dickkopf WNT signaling pathway inhibitor 2)
- TLE1 (transducin like enhancer of split 1)
- LZTS2 (leucine zipper tumor suppressor 2)
- SOX17 (SRY-box 17)
- LOC100858505 (transducin-like enhancer protein 2-like)
- A0A8V0X2U4
- FRMD8 (FERM domain containing 8)
